Organism: Homo sapiens
Source: Harmonizome dataset GO Biological Process Annotations
Set type: biological process
Association: gene-biological process associations from curated gene annotations
Measurement: association by literature curation

Genes (8):
- OXT (oxytocin/neurophysin I prepropeptide)
- AVPR1A (arginine vasopressin receptor 1A)
- AVP (arginine vasopressin)
- PPP1R1B (protein phosphatase 1 regulatory inhibitor subunit 1B)
- NCOA1 (nuclear receptor coactivator 1)
- THRA (thyroid hormone receptor alpha)
- THRB (thyroid hormone receptor beta)
- DRD5 (dopamine receptor D5)

Gene set: regulation of female receptivity
Any process that modulates the frequency, rate or extent of the willingness or readiness of a female to receive male advances. (Gene Ontology, GO_0045924)
Link: http://amigo.geneontology.org/amigo/term/GO:0045924
